microRNA set: regulation of cellular pH (GO:0030641)
Species: Homo sapiens
Database: miEAA, GO Annotations indirect mature

microRNAs (58):
hsa-miR-1237-5p, hsa-miR-4668-5p, hsa-miR-4644, hsa-miR-15a-5p, hsa-miR-92a-1-5p, hsa-miR-601, hsa-miR-6878-5p, hsa-miR-5000-3p, hsa-miR-3689b-3p, hsa-miR-3148, hsa-miR-185-5p, hsa-miR-6779-5p, hsa-miR-30c-1-3p, hsa-miR-196b-3p, hsa-miR-6732-3p, hsa-miR-1226-5p, hsa-miR-4690-3p, hsa-miR-504-5p, hsa-miR-6788-5p, hsa-miR-3153, hsa-miR-6848-3p, hsa-miR-4747-5p, hsa-miR-3147, hsa-miR-6733-5p, hsa-miR-455-3p,
hsa-miR-4436a, hsa-miR-204-3p, hsa-miR-4292, hsa-miR-6165, hsa-miR-3689c, hsa-miR-6791-5p, hsa-miR-4425, hsa-miR-320e, hsa-miR-4697-5p, hsa-miR-1286, hsa-miR-6731-5p, hsa-miR-26b-5p, hsa-miR-5003-3p, hsa-miR-6846-5p, hsa-miR-324-5p, hsa-miR-6843-3p, hsa-miR-30b-3p, hsa-miR-486-3p, hsa-miR-218-5p, hsa-miR-5685, hsa-miR-1273h-5p, hsa-miR-30c-2-3p, hsa-miR-5196-5p, hsa-miR-8085, hsa-miR-3689a-3p,
hsa-miR-6780a-5p, hsa-miR-4306, hsa-miR-887-5p, hsa-miR-4727-3p, hsa-miR-6848-5p, hsa-miR-4488, hsa-miR-6739-5p, hsa-miR-4646-5p
